abnormality of the anterior pituitary
Homo sapiens, Harmonizome dataset GWASdb SNP-Phenotype Associations

Link: http://jjwanglab.org/gwasdb/gwasdb2/gwasdb2/go_trait/HP:0011747
Set type: phenotype
Association: gene-phenotype associations by manual GWAS curation
Measurement: genetic association by data aggregation from genome-wide association and other genetic association studies

Genes (24):
PDE8B, CYP19A1, MPDU1, SENP3, TMEM196, HACE1, GYS1, IL1R2, SYNE3, GLDN, ADGB, NR6A1, MAST4, ARMC9, CUBN, ZFPM1, SLC2A5, CYP2R1, UGT1A10, HTR4, ARHGAP24, CACNA2D1, UPK1B, AMPH
